# detection of mechanical stimulus involved in sensory perception of sound

Organism: Drosophila melanogaster
Source: Gene Ontology annotations
Aspect: biological process
Evidence codes: IGI genetic interaction; IMP mutant phenotype

The series of events involved in the perception of sound vibration in which the vibration is received and converted into a molecular signal.

Genes annotated directly (3):
- hmw (hemingway): involved in, IMP PMID:24554765
- iav (inactive): involved in, IGI with nan PMID:34848538
- nan (nanchung): involved in, IGI with iav PMID:34848538

Identifier: GO:0050910
Synonyms: detection of sound; hearing, sensory transduction of sound; perception of sound, detection of mechanical stimulus; perception of sound, sensory detection of mechanical stimulus; perception of sound, sensory transduction of mechanical stimulus; sensory detection of mechanical stimulus during perception of sound
Parent terms: is a nervous system process; is a detection of mechanical stimulus involved in sensory perception; part of sensory perception of sound
